Crotalus morulus: curated Gene Ontology annotations
Source: UniProt-GOA
Evidence codes: EXP inferred from experiment

extracellular region (cellular component, GO:0005576)
- P0DW29 (Disintegrin morulustatin): located in, EXP PMID:28713196
